microRNA set: RP11-367N14.2
Species: Homo sapiens
Database: miEAA, NPInter mature

microRNAs (5):
- hsa-miR-154-3p
- hsa-miR-485-3p
- hsa-miR-487a-3p
- hsa-miR-539-3p
- hsa-miR-582-3p
